# ACK (tyrosine kinase non receptor 2)

Organism: Homo sapiens
Source: PTMsigDB
Category: kinase substrate sites from in vitro kinase-to-phosphosite screens

Substrates and sites (21):
- ARHGAP12 (Rho GTPase activating protein 12): Y243
- CASC3 (CASC3 exon junction complex subunit): Y263
- CLINT1 (clathrin interactor 1): Y159
- CNOT12 (CCR4-NOT transcription complex subunit 12): Y918
- DSG2 (desmoglein 2): Y968
- EMD (emerin): Y161; Y167
- EPB41L2 (erythrocyte membrane protein band 4.1 like 2): Y623
- ETFB (electron transfer flavoprotein subunit beta): Y192
- ITGB1 (integrin subunit beta 1): Y783
- MDH1 (malate dehydrogenase 1): Y121
- NCAPD2 (non-SMC condensin I complex subunit D2): Y1325
- ROBO1 (roundabout guidance receptor 1): Y1014
- RP9 (RP9 pre-mRNA splicing factor): Y142
- RPLP2 (ribosomal protein lateral stalk subunit P2): Y7
- SCAMP3 (secretory carrier membrane protein 3): Y35
- SEC16A (SEC16 homolog A, endoplasmic reticulum export factor): Y311
- SMG9 (SMG9 nonsense mediated mRNA decay factor): Y147
- SPEN (spen family transcriptional repressor): Y116
- TNK2 (tyrosine kinase non receptor 2): Y284
- TRIP6 (thyroid hormone receptor interactor 6): Y123
- VIM (vimentin): Y53
